negative regulation of positive thymic T cell selection (GO:1902233)
Homo sapiens, miEAA, GO Annotations indirect mature

microRNAs (28):
- hsa-miR-6805-3p
- hsa-miR-1264
- hsa-miR-8055
- hsa-miR-3135b
- hsa-miR-431-5p
- hsa-miR-744-3p
- hsa-miR-520d-5p
- hsa-miR-504-3p
- hsa-miR-5698
- hsa-miR-3672
- hsa-miR-6501-5p
- hsa-miR-210-3p
- hsa-miR-4423-5p
- hsa-miR-3194-3p
- hsa-miR-4430
- hsa-miR-1202
- hsa-miR-524-5p
- hsa-miR-6864-3p
- hsa-miR-3972
- hsa-miR-367-5p
- hsa-miR-4755-3p
- hsa-miR-122-5p
- hsa-miR-143-5p
- hsa-miR-3652
- hsa-miR-5691
- hsa-miR-5006-5p
- hsa-miR-1267
- hsa-miR-129-5p
